Curated Gene Ontology annotations of one organism
Evidence codes: ISS sequence or structural similarity

cytochrome-c oxidase activity (molecular function, GO:0004129)
- MT-CO2 (Cytochrome c oxidase subunit 2): enables, ISS; contributes to, ISS

mitochondrial inner membrane (cellular component, GO:0005743)
- MT-CO2: located in, ISS
- MT-CYB (Cytochrome b): located in, ISS

respiratory chain complex IV (cellular component, GO:0045277)
- MT-CO2: part of, ISS

Organism: Tamias dorsalis
